# interdigital region between hindlimb digits 4 and 5 mesenchyme

Organism: Mus musculus
Source: Alliance of Genome Resources curated wild-type expression
Aspect: anatomical structure

Genes expressed here (11):
- Fap (fibroblast activation protein): (TS23, RNA in situ) PMID:21267068
- Galnt9 (polypeptide N-acetylgalactosaminyltransferase 9): (TS23, RNA in situ) PMID:21267068
- Lrrtm1 (leucine rich repeat transmembrane neuronal 1): (TS23, RNA in situ) PMID:21267068
- Mical3 (microtubule associated monooxygenase, calponin and LIM domain containing 3): (TS23, RNA in situ) PMID:21267068
- Nell2 (NEL-like 2): (TS23, RNA in situ) PMID:21267068
- Osr1 (odd-skipped related transcription factor 1): (TS23, RNA in situ) PMID:21267068
- Rgcc (regulator of cell cycle): (TS23, RNA in situ) PMID:21267068
- Sgk1 (serum/glucocorticoid regulated kinase 1): (TS23, RNA in situ) PMID:21267068
- Sostdc1 (sclerostin domain containing 1): (TS23, RNA in situ) PMID:21267068
- Stambpl1 (STAM binding protein like 1): (TS23, RNA in situ) PMID:21267068
- Tbx2 (T-box 2): (TS20, RNA in situ) PMID:23633963

Identifier: EMAPA:17487
Parent terms: is a hindlimb interdigital region mesenchyme; part of interdigital region between hindlimb digits 4 and 5
